Disease: autoimmune disease of the nervous system
Species: Rattus norvegicus
Database: Alliance of Genome Resources disease annotations
Description: An autoimmune disease affecting the nervous system.
Identifier: DOID:438
Synonyms: autoimmune disorders of the nervous system; autoimmune nervous system diseases; autoimmune nervous system disorder; nervous system autoimmune disorders; Nervous System Immune Diseases; nervous system immune disorders
Parent terms: is a autoimmune disease; is a nervous system disease
Child terms with annotated genes: Aicardi-Goutieres syndrome (8); autoimmune disease of central nervous system (160); autoimmune disease of eyes, ear, nose and throat (23); autoimmune disease of peripheral nervous system (56); Vogt-Koyanagi-Harada disease (9); Stiff-Person syndrome (3); polyradiculoneuropathy (11); central nervous system vasculitis (26)
Evidence codes: IEA electronic annotation

Associated genes (2):
- Aldoc (aldolase, fructose-bisphosphate C): implicated via orthology, IEA based on ALDOC (Hsa)
- Anxa5 (annexin A5): implicated via orthology, IEA based on ANXA5 (Hsa)

Further genes annotated to more specific terms (210):
Sox2 S100b RT1-Da Fcgr2al1 Ache Tnf Ctss Adar Cxcr3 Trex1 Sh2d2a Havcr1 Gstm2 Il21 Tnfrsf1a Gstm5 Mmp2 Pnmt Mmp9 Mag Mog Gstt1 Ctsl B4galt5 Il2ra
Esr2 Cnp Nectin2 Il6 Ciita Col1a1 Crp Ccl11 Musk B4galt6 Rnaseh2a Il2 Il15 Il21r Icam1 Psmb9 Cntf Il23r Trak1 H6pd Spp1 Serpine1 Gstm1 Rnaseh2c Ptprc
Itgb2 Chia Cav1 Ptpn22 Edn1 Kif1b Cfh Faslg Cd40lg Samhd1 RT1-Db2 Ifng RT1-Bb Cat Chial1 C6 Tlr4 Prkn Rapsn Cd40 Il1a Mbp Rgma Havcr1l2 Cacna1a
Cacna1b Hcrt Il10 Stat4 Bdnf Hdac1l Cxcl9 Il4r Ccl5 Slc11a1 Ccl1 Lrch1 Pla2g7 Vdr Nefh Grn Hspa8 Mbl2 Gc Hsc70-ps1 Kif1a Cd46l1 Cspg4 Il2rb Arpc5
Timd2 Cd28 Pmp22 Igfbp3 Apoa4 Apoc2 Gdnf Il4 Aire RT1-CE16 Prf1 Timp1 Chrna1 Ndufs2 Chi3l1 Notch4 Gli1 Clec16a Gstp1 Nog Chat Cfb Il17a Adamts14 Il13
Mmp19 Mmp12 Bcl2l2 Il1rn Agt Havcr1l1 Bche Cxcl10 Fcgr3a Fas Ager Ifnb1 Ctla4 Adrb2 Grm8 Ccl2 Cmpk2 Tap2 Eln Jag1 Ccl12 Acan Aqp4 Polg C3
mt-Atp8 Chit1 Phactr2 Hspa8-ps23 Rnaseh2b Chi3l3 Ngfr Cd46 Mphosph9 Pparg Plp1 Cst3 Ca1 Irf5 Nod2 Ccr5 Hdac1 Kif5a RT1-Hb-ps1 RT1-Ba Klc1 Igf1 Cd24 Mfge8 Rhoa
Ccr3 Chrm1 Tshr Ctsb Cd80 Lsm11 Ccl7 Ifih1 Cd86 Il18 Cd36 Hsp90ab1 RT1-Db1 mt-Nd1 mt-Atp6 A2m Il1b Gabra3 Dll1 mt-Nd2 RT1-B Nefl Shh Apoa1 Myog
Tnfsf9 Csf2 Igf2 Gad2 Il3 Fcgr2a Cd59b Crh Adipoq Hsd17b4
